# PMC6720185 F1

Organism: Homo sapiens
Source: Enrichr library PFOCR Pathways 2023
Set type: genes read from a pathway figure of a published paper
Resource: https://pfocr.wikipathways.org/

Genes (9):
ASMT AHR IDH2 CYP2C19 BDNF CYP1B1 AANAT P2RY1 TES

Study: PMC6720185
